# DNA-templated transcription open complex formation (GO:0001112)

Organism: Homo sapiens
Source: miEAA, GO Annotations indirect mature

microRNAs (99):
hsa-miR-1224-3p, hsa-miR-1247-3p, hsa-miR-1260a, hsa-miR-1260b, hsa-miR-1283, hsa-miR-1587, hsa-miR-15b-3p, hsa-miR-1827, hsa-miR-188-5p, hsa-miR-1910-3p, hsa-miR-194-3p, hsa-miR-203b-3p, hsa-miR-214-5p, hsa-miR-219a-1-3p, hsa-miR-24-3p, hsa-miR-25-3p, hsa-miR-298, hsa-miR-3190-3p, hsa-miR-32-5p, hsa-miR-335-5p, hsa-miR-342-3p, hsa-miR-3612, hsa-miR-3620-5p, hsa-miR-363-3p, hsa-miR-367-3p,
hsa-miR-3675-3p, hsa-miR-3689d, hsa-miR-377-5p, hsa-miR-3921, hsa-miR-4284, hsa-miR-4318, hsa-miR-4325, hsa-miR-4492, hsa-miR-4498, hsa-miR-4505, hsa-miR-4537, hsa-miR-455-3p, hsa-miR-4640-5p, hsa-miR-4649-3p, hsa-miR-4653-5p, hsa-miR-4656, hsa-miR-4675, hsa-miR-4684-5p, hsa-miR-4726-5p, hsa-miR-4741, hsa-miR-4755-3p, hsa-miR-4780, hsa-miR-4786-3p, hsa-miR-485-5p, hsa-miR-495-5p,
hsa-miR-5001-5p, hsa-miR-5008-5p, hsa-miR-500a-3p, hsa-miR-508-5p, hsa-miR-548at-5p, hsa-miR-548c-3p, hsa-miR-5787, hsa-miR-579-3p, hsa-miR-603, hsa-miR-6077, hsa-miR-6079, hsa-miR-6086, hsa-miR-6089, hsa-miR-623, hsa-miR-6499-3p, hsa-miR-650, hsa-miR-6508-3p, hsa-miR-6511a-5p, hsa-miR-6514-3p, hsa-miR-6516-5p, hsa-miR-664b-3p, hsa-miR-665, hsa-miR-671-5p, hsa-miR-6716-5p, hsa-miR-6771-3p,
hsa-miR-6777-5p, hsa-miR-6780b-3p, hsa-miR-6811-3p, hsa-miR-6828-5p, hsa-miR-6829-5p, hsa-miR-6833-5p, hsa-miR-6847-3p, hsa-miR-6851-5p, hsa-miR-6866-3p, hsa-miR-6884-5p, hsa-miR-6889-5p, hsa-miR-7-5p, hsa-miR-7114-5p, hsa-miR-7158-3p, hsa-miR-7162-3p, hsa-miR-762, hsa-miR-766-5p, hsa-miR-767-5p, hsa-miR-7703, hsa-miR-7847-3p, hsa-miR-8485, hsa-miR-92a-3p, hsa-miR-92b-3p, hsa-miR-93-5p
